positive regulation of receptor signaling pathway via STAT
Homo sapiens, miEAA, miRPathDB GO Biological process mature

microRNAs (10):
hsa-let-7c-5p hsa-miR-1181 hsa-miR-125b-5p hsa-miR-1277-3p hsa-miR-146a-5p hsa-miR-221-3p hsa-miR-223-3p hsa-miR-34a-5p hsa-miR-451a hsa-miR-503-3p
